complex cortical dysplasia with other brain malformations 6
Saccharomyces cerevisiae S288C, Alliance of Genome Resources disease annotations

A complex cortical dysplasia with other brain malformations that has material basis in autosomal dominant inheritance of heterozygous mutation in the tubulin beta class I (TUBB) gene on chromosome 6p21.

Identifier: DOID:0090136
Synonyms: CDCBM6
Parent terms: is a autosomal dominant disease; is a complex cortical dysplasia with other brain malformations
Evidence codes: IEA electronic annotation

Associated genes (1):
- TUB2 (beta-tubulin): implicated via orthology, IEA based on TUBB (Hsa)
